Glial cells, Brain
Homo sapiens, singleCellBase

Subtypes: Basal radial glia; Dividing radial glial cells; Glial intermediate cells; Neural progenitors_radial glial cells
Papers: Electrophysiological Maturation of Cerebral Organoids Correlates with Dynamic Morphological and Cellular Development | Induction of myelinating oligodendrocytes in Human cortical spheroids | Neuronal impact of patient-specific aberrant NRXN1alpha splicing | Synthetic Analyses of Single-Cell Transcriptomes from Multiple Brain Organoids and Fetal Brain | Loss of function of the mitochondrial peptidase PITRM1 induces proteotoxic stress and Alzheimer disease-like pathology in human cerebral organoids
Tissue: Brain

Markers, PMID 32976764 (2):
- FAM107A (family with sequence similarity 107 member A)
- HOPX (HOP homeobox)

Markers, PMID 32976764 (1):
P-VIMENTIN

Markers, PMID 30046099 (3):
nestin, SOX2, vimentin

Markers, PMID 31784728 (3):
GFAP MBP OLIG2

Markers, PMID 32049002 (5):
- GFAP (glial fibrillary acidic protein)
- S100B (S100 calcium binding protein B)
- OLIG2 (oligodendrocyte transcription factor 2)
- OLIG1 (oligodendrocyte transcription factor 1)
- SLC1A4 (solute carrier family 1 member 4)

Markers, PMID 32632204 (5):
- APOE (apolipoprotein E)
- CEBPB (CCAAT enhancer binding protein beta)
- CRYAB (crystallin alpha B)
- HLA-B (major histocompatibility complex, class I, B)
- OLIG1 (oligodendrocyte transcription factor 1)

Markers, PMID 32976764 (6):
- FOXG1 (forkhead box G1)
- GFAP (glial fibrillary acidic protein)
- HOPX (HOP homeobox)
- LHX2 (LIM homeobox 2)
- MAP2 (microtubule associated protein 2)
- S100 Beta

Markers, PMID 32051547 (3):
GFAP, NFIB, SOX2

Markers, PMID 32415072 (4):
- SOX2 (SRY-box transcription factor 2)
- RFX4 (regulatory factor X4)
- SOX9 (SRY-box transcription factor 9)
- NES (nestin)

Markers, PMID 32415072 (4):
SOX9 NES RFX4 SOX2
